Organism: Homo sapiens
Source: ChEA3 tissue library, innate immunity
Content: genes co-expressed with the factor in samples of this tissue

Co-expressed genes (300):
NBPF4, SP9, FOXJ3, TDO2, SPATA31F3, SQLE, DCAF12L1, PRR32, PINLYP, ZFP69B, ZMPSTE24, TWIST1, XAGE1B, XAGE1A, IGFBP3, TMTC1, NKX6-1, SPATA31F2P, SMAP2, NFYC, CAP1, PRR16, CTD-2620I22.2, MTSS1, TTC29,
ULBP2, YBX1, SLC39A14, KNOP1P1, CMYA5, FOXL2, CSPG4P13, ROBO4, DYNLT5, NRG1, ADCY8, MAGEB2, AGT, AR, PCDH20, UCN2, BARX1, GABRR2, INAVA, ALKAL1, KLHL38, MFSD2A, C3orf80, PEX5L, FOXE1,
HMGA1P1, RFX8, RP11-347H15.1, OTX1, BHLHE22, SATB2, TRIT1, NKX2-4, NOMO1, RNASEH1P1, RAB11FIP5, CARS1P2, NOS2, MEIOB, PABPC4, CYP19A1, PPFIBP1, WWC2, RGS16, NT5E, FAM216B, PKDCC, ADPRHL1, ISM1, KCNQ4,
ADAMTS8, ERMAP, PCDHB6, YBX1P1, FOXD1, PCDHGA11, DUSP9, CACNA1E, DMRT3, WDR26, RGS13, SHANK1, HSPB3, NBPF22P, CTPS1, ZFP69, MYEOV, TBX18, TRPM8, VAV3, KDM4A, P3H1, RP11-3J10.7, ZNF117, RP11-550F7.1,
GLUD2, HDAC9, CCDC144NL, ZNF280A, PTPRK, CDK6, CITED4, SLC25A24P2, FBXO28, SYNJ2, SLC2A1, SHOX2, ZNF684, ALX4, EXO5, PPT1, HMGA1, RP5-1052I5.2, TBX15, COL9A2, AC255361.1, NTSR1, PCDHB8, BMP8B, SPATA9,
ADAMTS15, FTH1P15, ERLIN2, SPNS2, CCL21, PPP1R2P4, APOC2, LRRC3B, SPA17, DAZL, RAB3GAP2, NBPF6, P3H2, RP3-342P20.2, GGTLC4P, TMEM184C, RP11-488L18.4, FAM91A3P, SZT2, MAP3K7CL, RP11-726G23.10, MMP8, BX842568.2, ENTR1P2, SLC22A31,
PTGS1, SLC20A2, ZNF697, ITGA5, DMRT2, ZC3H11A, TUT7, CSPG4, SYNCRIP, MSL3B, TMPRSS11F, WIPF3, PFKFB4, WT1, JPH1, RIMS3, ASH1L, EI24, ADAM17, LANCL3, CDK19, POU4F2, RP11-685B14.3, RRP15, SASH1,
SLC20A1, ATP8B2, CDK20, TGFB3, AMY1C, SLC41A1, FGF2, NT5C1A, SPRY2, POLR3D, DCAF10, RTL3, PPCS, GPC3, SGIP1, TSPYL5, NOMO3, DUSP7, HSPE1P3, PRDM13, KIF17, PRRC2C, SCAF8, STC1, RP11-403I13.9,
IRGQ, RPS6KA2, PPP2R2A, PCM1, KCNN2, RGS1, NKX3-2, OLA1, MLNR, TAB2, YBX1P2, PHLDA1, CHSY1, SLC4A7, HS3ST3A1, KIF21B, RP11-244F12.1, NID1, ALX1, RP11-201K10.3, VSIG2, KHDC4, SPOCK1, CCND1, ZFP91,
KREMEN1, MORF4L2, RADX, ALCAM, TRIM13, PRAME, DOCK6, UBR5, MAK16, SH3RF1, HYOU1, HSPB7, WDR3, RP11-344E13.1, COL6A1, TAF5L, RAI14, ABCC6, RP11-488L18.6, AHCTF1, RP11-353N4.5, EVA1A, RP11-114H24.2, FAM86B3P, TOP1,
MYO6, HDGF, MYSM1, UTP23, TG, CAPRIN2, ARF1, CD109, HS2ST1, MCFD2, ZNF281, GPATCH2, C5AR2, NPIPA8, MAGEB17, MED1, SYT3, SEZ6L2, MTND2P28, DUSP14, GIPC3, MTHFD1L, KRR1, GABRG2, PKD1P5,
OSBP, GLYR1, PCSK6, CNST, HECA, PPIE, ZNF473, DPEP1, TRMT13, B4GALT3, CPEB2, ARCN1, STK10, TMEM215, ARID4B, ZFR, THAP1, STK38L, PCF11, COX6A1P2, EIF4G2, STARD4, ZNF644, ZBTB11, EPRS1

Transcription factor: RLF (RLF zinc finger)
